# hyposulfatemia with skeletal dysplasia

Organism: Danio rerio
Source: Alliance of Genome Resources disease annotations
Evidence codes: IEA electronic annotation

An inherited metabolic disorder characterized by reduced plasma sulfate levels, increased urinary sulfate excretion, and skeletal dysplasia, including proportionate short stature, epiphyseal abnormalities and metaphyseal flaring, and vertebral irregularities with kyphosis, lordosis, or scoliosis that has material basis in homozygous or compound heterozygous mutation in the SLC13A gene on chromosome 7q31.

Associated genes (1):
- slc13a1 (solute carrier family 13 member 1): implicated via orthology, IEA based on SLC13A1 (Hsa)

Identifier: DOID:0070795
Synonyms: HSSD
Parent terms: is a autosomal recessive disease; is a spondyloepimetaphyseal dysplasia; is a inherited metabolic disorder
